Organism: Homo sapiens
Source: Enrichr library Rare Diseases AutoRIF ARCHS4 Predictions
Set type: genes associated with a disease
Resource: https://amp.pharm.mssm.edu/geneshot/

Genes (200):
ABCA2, AC255361.1, ADAM11, ADAMTS2, ADGRA2, ADGRB2, ADGRL1, AK5, APBB1, APLP1, ARHGEF17, ARHGEF25, ARHGEF4, ASPNAT, ATN1, ATP1A2, ATP2B2, ATP2B3, BACE1, BCAR1, BRSK1, BSN, CABP1, CACNA1B, CADM3,
CAMK2A, CAMK2B, CAMKK1, CASKIN1, CBLN3, CCDC80, CD248, CDC42EP1, CEND1, CEP170B, CERCAM, CHN1, CHRM1, CLIP3, CLSTN1, CNTNAP1, COL16A1, COL6A1, CPLX1, CPLX2, CRIP2, CSRP1, CTIF, DAB2IP, DCTN1,
DIRAS1, DIRAS2, DKK3, DLG4, DLGAP1, DNM1, EEF1A2, EFEMP2, EHD2, EPB41L1, FAIM2, FAM163B, FBXL16, FKBP9, FSTL1, GABBR1, GABRD, GNAO1, GPC1, GPRC5B, GRIN1, GRM4, HCN2, HPCAL4, IQSEC3,
JAG2, JCAD, KANK2, KCNA2, KCNC1, KCNJ9, KCNQ2, KCNT1, KIF1A, KIF5A, KLC2, LARP6, LGI3, LMTK3, LOXL1, LTBP2, LYNX1, MAP1A, MAP3K10, MAP4, MAPK8IP1, MAPK8IP2, MAPRE3, MEGF8, MTCL2,
MTSS2, MXRA8, MYL9, NCDN, NCS1, NDRG2, NDRG4, NFASC, NFIC, NFIX, NGEF, NPTX1, NPTXR, NRSN2, NRXN2, NTN4, NXPH3, OLFM1, PACSIN1, PALM, PARVA, PCDHGC5, PCSK1N, PDGFRB, PDZD4,
PHF24, PHLDB1, PHYHIP, PIP5K1C, PLEKHG5, PLXNB3, PNMA8B, PPFIA3, PPFIA4, PPP2R2C, PREPL, PRKAR1B, PRRT2, PSD, RAB11FIP5, RAB3A, RAPGEF4, RASGRF1, RBFOX3, RIMS3, RP5-1187M17.10, RPH3A, RTL8C, RUNDC3A, RUSC2,
SCAMP5, SCARF2, SCN1B, SCN2B, SELENOM, SEPTIN5, SLC12A5, SLC17A7, SLC22A17, SLC25A23, SLC6A17, SLC8A2, SNAP25, SNAP91, SNCB, SNPH, SPOCK1, SPTBN2, SPTBN4, STX1B, STXBP1, SULT4A1, SV2B, SYN1, SYN2,
SYNGR1, SYNPO, SYP, SYT1, TAGLN, TEF, THY1, TMEM130, TMEM151B, TMEM184B, TMEM59L, TNS2, TOM1L2, TPPP, TSPAN7, TUBB4A, UNC13A, UNC5A, VASN, VSNL1, YWHAH, ZBTB47, ZCCHC24, ZNF358, ZNF703

Gene set: Meige syndrome
